GOBP_RECEPTOR_LOCALIZATION_TO_SYNAPSE
Homo sapiens, MSigDB 2026.2.Hs, GO biological process

receptor localization to synapse

Exact source: GO:0097120

Members (76):
RAPSN, HRAS, LHFPL4, KIF5B, CPLX1, C1QL2, GRIP1, KIFC2, RAB11A, GABARAP, RELN, CACNG8, NETO2, CACNG5, MKLN1, DLG1, GRIPAP1, DBN1, NETO1, CACNG7, CACNG4, TRAF6, C1QL3, NSG1, OGT,
GHSR, NRXN1, GPHN, ZDHHC3, CACNG2, RDX, OLFM1, ADAM10, KIF5C, VPS26B, IQSEC2, DLG4, GIT1, CNIH3, ZDHHC2, SLC12A5, STX7, VWC2, GPC6, SCRIB, STX3, EPB41L3, LGI1, ANKS1B, GRIP2,
GPC4, ERBB2, VPS35, SACM1L, KIF5A, LRRC7, DLG3, TMEM108, SHISA6, RAP1A, DAG1, KIF17, TYROBP, CACNG3, ITGB3, ARHGAP44, EXOC4, NLGN1, RAB4A, KIF3B, MAP2K1, RAB8A, ERBB4, DLG2, KIFAP3,
NPTX1
